Organism: Homo sapiens
Source: Human Phenotype Ontology gene annotations

Genes with this phenotype in their diseases (46):
- RD3 (RD3 regulator of GUCY2D): Leber congenital amaurosis (ORPHA:65, frequent)
- GUCY2D (guanylate cyclase 2D, retinal): Leber congenital amaurosis (ORPHA:65, frequent)
- IQCB1 (IQ motif containing B1): Leber congenital amaurosis (ORPHA:65, frequent)
- AIMP1 (aminoacyl tRNA synthetase complex interacting multifunctional protein 1): leukodystrophy, hypomyelinating, 3 (OMIM:260600, 3/4)
- KIF21A (kinesin family member 21A): Congenital fibrosis of extraocular muscles (ORPHA:45358, very frequent)
- MPZ (myelin protein zero): Charcot-Marie-Tooth disease type 2J (OMIM:607736)
- TUBB4B (tubulin beta 4B class IVb): Leber congenital amaurosis (ORPHA:65, frequent)
- IFT140 (intraflagellar transport 140): Leber congenital amaurosis (ORPHA:65, frequent)
- LAMB2 (laminin subunit beta 2): Synaptic congenital myasthenic syndrome (ORPHA:98915, occasional)
- KLC4 (kinesin light chain 4): early-childhood-onset neurodegeneration with retinitis pigmentosa, sensorineural hearing loss, and demyelinating peripheral neuropathy (OMIM:621129, 2/2)
- FDXR (ferredoxin reductase): multiple mitochondrial dysfunctions syndrome 9B (OMIM:620887, 1/1)
- NMNAT1 (nicotinamide nucleotide adenylyltransferase 1): Leber congenital amaurosis (ORPHA:65, frequent)
- TUBA1A (tubulin alpha 1a): Congenital fibrosis of extraocular muscles (ORPHA:45358, very frequent)
- CABP4 (calcium binding protein 4): Leber congenital amaurosis (ORPHA:65, frequent)
- AIPL1 (AIP like 1 HSP90 co-chaperone): Leber congenital amaurosis (ORPHA:65, frequent)
- CHRM3 (cholinergic receptor muscarinic 3): prune belly syndrome (OMIM:100100, 6/6)
- ALMS1 (ALMS1 centrosome and basal body associated protein): Leber congenital amaurosis (ORPHA:65, frequent)
- TUBB3 (tubulin beta 3 class III): Congenital fibrosis of extraocular muscles (ORPHA:45358, very frequent)
- LCA5 (lebercilin LCA5): Leber congenital amaurosis (ORPHA:65, frequent)
- TULP1 (TUB like protein 1): Leber congenital amaurosis (ORPHA:65, frequent); Leber congenital amaurosis 15 (OMIM:613843, 7/7)
- LRAT (lecithin retinol acyltransferase): Leber congenital amaurosis (ORPHA:65, frequent)
- PCYT1A (phosphate cytidylyltransferase 1A, choline): Leber congenital amaurosis (ORPHA:65, frequent)
- CRB1 (crumbs cell polarity complex component 1): Leber congenital amaurosis (ORPHA:65, frequent)
- USP45 (ubiquitin specific peptidase 45): Leber congenital amaurosis (ORPHA:65, frequent)
- RPGRIP1 (RPGR interacting protein 1): Leber congenital amaurosis (ORPHA:65, frequent); Leber congenital amaurosis 6 (OMIM:613826, 3/3)
- GDF6 (growth differentiation factor 6): Leber congenital amaurosis (ORPHA:65, frequent)
- CHRNA3 (cholinergic receptor nicotinic alpha 3 subunit): urinary bladder, atony of (OMIM:191800, 4/5)
- GALC (galactosylceramidase): Infantile Krabbe disease (ORPHA:206436, occasional)
- CRX (cone-rod homeobox): Leber congenital amaurosis (ORPHA:65, frequent)
- TUBB2B (tubulin beta 2B class IIb): Congenital fibrosis of extraocular muscles (ORPHA:45358, very frequent)
- PMP22 (peripheral myelin protein 22): Charcot-Marie-Tooth disease type 1E (ORPHA:90658, frequent)
- SPATA7 (spermatogenesis associated 7): Leber congenital amaurosis (ORPHA:65, frequent)
- IMPDH1 (inosine monophosphate dehydrogenase 1): Leber congenital amaurosis (ORPHA:65, frequent)
- COLQ (collagen like tail subunit of asymmetric acetylcholinesterase): Synaptic congenital myasthenic syndrome (ORPHA:98915, occasional)
- PSAP (prosaposin): Infantile Krabbe disease (ORPHA:206436, occasional)
- KCNJ13 (potassium inwardly rectifying channel subfamily J member 13): Leber congenital amaurosis (ORPHA:65, frequent)
- PRPS1 (phosphoribosyl pyrophosphate synthetase 1): X-linked intellectual disability-limb spasticity-retinal dystrophy-arginine vasopressin deficiency (ORPHA:423479, frequent)
- COL18A1 (collagen type XVIII alpha 1 chain): Knobloch syndrome 1 (OMIM:267750)
- RPE65 (retinoid isomerohydrolase RPE65): Leber congenital amaurosis (ORPHA:65, frequent)
- OTX2 (orthodenticle homeobox 2): Leber congenital amaurosis (ORPHA:65, frequent)
- PHOX2A (paired like homeobox 2A): Congenital fibrosis of extraocular muscles (ORPHA:45358, very frequent)
- RDH12 (retinol dehydrogenase 12): Leber congenital amaurosis (ORPHA:65, frequent)
- PRPH2 (peripherin 2): Leber congenital amaurosis (ORPHA:65, frequent)
- COL13A1 (collagen type XIII alpha 1 chain): Synaptic congenital myasthenic syndrome (ORPHA:98915, occasional)
- CEP290 (centrosomal protein 290): Leber congenital amaurosis (ORPHA:65, frequent)
- COL25A1 (collagen type XXV alpha 1 chain): Congenital fibrosis of extraocular muscles (ORPHA:45358, very frequent)

Phenotype: Slow pupillary light response
Reduced velocity and acceleration in the pupillary light response.
Identifier: HP:0030211
Synonyms: Sluggish pupillary reaction; Sluggish pupillary reactions to light
Parent terms: is a Abnormal pupillary light reflex
